# U2-type catalytic step 1 spliceosome

Organism: Xenopus tropicalis
Source: Gene Ontology annotations
Aspect: cellular component
Evidence codes: IBA biological aspect of ancestor; IEA electronic annotation; ISS sequence or structural similarity

A spliceosomal complex that is formed by the displacement of the U1 and U4 snRNPs from the precatalytic spliceosome; the U2, U5 and U6 snRNPs remain associated with the mRNA. This complex, sometimes called the activated spliceosome, is the catalytically active form of the spliceosome, and includes many proteins in addition to those found in the U2, and U5 and U6 snRNPs.

Genes annotated directly (5):
- casc3 (CASC3, exon junction complex subunit): part of, ISS
- rbm8a (RNA binding motif protein 8A): part of, ISS
- prpf19 (pre-mRNA processing factor 19): part of, IBA
- eif4a3 (eukaryotic translation initiation factor 4A3, gene 1): part of, ISS
- yju2 (YJU2 splicing factor homolog): part of, IEA; IBA

Identifier: GO:0071006
Synonyms: major catalytic step 1 spliceosome; U2-type activated spliceosome
Parent terms: is a U2-type spliceosomal complex; is a catalytic step 1 spliceosome
